Organism: Homo sapiens
Source: Harmonizome dataset HMDB Metabolites of Enzymes
Set type: metabolite
Association: protein-metabolite associations by manual literature curation
Measurement: association by literature curation

Genes (80):
ACAP1, ASAP1, ATP10A, ATP10B, ATP10D, ATP11A, ATP11B, ATP11C, ATP8A1, ATP8A2, ATP8B1, ATP8B2, ATP8B3, ATP8B4, ATP9A, CAVIN2, INPP5D, INPPL1, PIGA, PIGB, PIGC, PIGF, PIGG, PIGH, PIGL,
PIGM, PIGN, PIGO, PIGQ, PIGS, PIGT, PIGU, PIGV, PIGW, PIGX, PIGY, PIGZ, PIK3C3, PIK3CA, PIK3CB, PIK3CD, PIK3CG, PIP4P1, PIP4P2, PISD, PITPNA, PITPNB, PITPNC1, PITPNM1, PITPNM2,
PITPNM3, PLA1A, PLCB1, PLCB2, PLCB3, PLCB4, PLCD1, PLCD3, PLCD4, PLCE1, PLCG1, PLCG2, PLCH1, PLCH2, PLCXD1, PLCXD2, PLCXD3, PLCZ1, PLEKHA8, PLSCR1, PLSCR2, PLSCR3, PLSCR4, PLSCR5, PLTP,
PREX1, PTDSS1, PTDSS2, PTEN, TPTE2

Gene list: PIP2(16:0/16:1(9Z))
Link: http://www.hmdb.ca/metabolites/HMDB10033
